355 proteins up-regualated at 12h in SARS-CoV-2 infected cells from Bouhaddou et al. 2020
Homo sapiens, Enrichr library COVID-19 Related Gene Sets 2021

Set type: gene sets from coronavirus studies: infection signatures, host interactors and screen hits
Resource: https://maayanlab.cloud/covid19/

Genes (352):
ABCF1, ABLIM3, ACAT1, ACIN1, ACSS2, AHNAK, AKAP10, AKAP12, AKT1, ALDH1A1, ALDOA, ALYREF, ANP32B, ANP32D, ANXA2, ARHGAP23, ARHGEF2, ARHGEF28, ARHGEF40, ARMCX4, ARRB1, ASAP1, ATG2B, ATN1, ATP13A3,
ATP2B1, ATRX, BABAM1, BAZ1B, BCKDHA, BCL10, BCLAF1, BIVM, BOD1L1, BOP1, BRD1, BYSL, BZW1, CARHSP1, CCAR2, CCDC12, CCNH, CCZ1, CCZ1B, CD2AP, CD2BP2, CDC26, CDH6, CDK1, CDK12,
CDK13, CEBPZ, CHD1, CHD3, CHD9, CLIP2, CLTA, CNOT12, COBLL1, CROCC, CTNNA1, CYBRD1, DCAF1, DCLK1, DDB2, DDX18, DDX24, DDX41, DDX54, DDX55, DHX16, DKC1, DNMT1, DOCK7, DPF2,
DPYSL2, DPYSL3, EEF2, EFR3A, EIF2AK4, EIF4G1, EIF5B, ELAC2, ELF4, EPB41L1, ERC1, ERCC5, ESYT2, EZH2, FASN, FBL, FIP1L1, FKBP5, FNBP1L, FOXK1, FRMD6, GAPDH, GBF1, GPATCH8, H2BC11,
H4C1, HDAC1, HDAC2, HEATR6, HECTD1, HERC2, HERPUD2, HIRIP3, HMGA1, HNRNPA1, HNRNPA2B1, HNRNPK, HNRNPUL1, HNRNPUL2, HSF1, HSP90AB1, HSPA9, HSPB1, HUWE1, IFI16, IGF2R, IRF2BP1, IWS1, KDM2B, KDM3B,
KIAA0930, KIAA1143, KIF1A, KIF23, KRIT1, LAP3, LARP7, LEO1, LIG1, LMNA, LMNB2, LRWD1, MACF1, MAD1L1, MADD, MAP1B, MAP2K3, MAP3K1, MAP3K2, MAST2, MATR3, MBD4, MCM3, MCM4, MCM7,
MDC1, MFAP1, MPHOSPH10, MSI1, MVB12A, MYH9, MYO18A, N4BP1, NAP1L4, NIBAN1, NIPBL, NMD3, NOL8, NOP56, NPM1, NUCKS1, NUMA1, NUP214, NUP35, OGFR, OSTF1, OXSR1, PACS1, PACSIN3, PCBD1,
PCBP1, PCM1, PDCD4, PDCD5, PDCL3, PDS5B, PEA15, PGRMC1, PHF6, PHIP, PHKA1, PID1, PKM, PKN2, PKP4, PLEC, PLEKHA5, PLK1, PNISR, POLR3E, POP1, POU2F1, PPHLN1, PPIA, PPIG,
PPIL4, PPM1B, PPP1R18, PPP6R3, PRKACA, PRKACB, PRKACG, PRKAR2B, PRKDC, PRP4K, PRPF6, PRPSAP1, PSMA3, PSMD11, PSMD2, PTK2, PTK7, PUM2, PYGL, R3HDM1, RAD50, RALGPS2, RALY, RANBP2, RANBP3,
RAPH1, RBBP6, RBM10, RBM15, RBM17, RBM34, RBM8A, RBMX2, RCAN1, RCC1, RECQL4, REEP4, RETREG2, RETREG3, RHBDF2, RNASEH1, RNF2, RNH1, RNPS1, RPL22L1, RPL29, RPLP1, RPS28, RRAS2, RREB1,
RRP7A, RRP9, RSF1, SAC3D1, SACK1D, SAE1, SAFB, SAP30, SAP30L, SCAF1, SEC16A, SEPTIN2, SETD2, SF3B2, SH3KBP1, SIN3A, SKP1, SLC16A1, SLC4A1AP, SLC4A4, SLIRP, SMC4, SMG8, SNIP1, SP100,
SPEN, SPIRE1, SPIRE2, SPTAN1, SRF, SRP14, SRRM1, SRRM2, SRSF1, SRSF10, SSB, SSRP1, STK10, STK11IP, STK24, STK25, STK3, STK39, STK4, SUGP1, SUPT6H, SURF2, SUV39H2, SUZ12, SYMPK,
SYNE2, SYNGR2, TAF12, TBC1D14, TFPT, THRAP3, TIMELESS, TIMM8A, TJP1, TKT, TLN1, TMPO, TNFAIP1, TOP2A, TP53BP1, TRA2B, TRIM28, TRIP12, TXNL1, UBAC1, UBE4B, UBR4, UBXN7, UCHL3, USF1,
USP20, USP28, USP39, UTP20, VAT1, VCL, VGF, VIRMA, WASHC2A, WASHC2C, WDR13, WDR55, WDR70, WIZ, XPC, XRCC6, YLPM1, ZBTB21, ZBTB7A, ZC3H13, ZDHHC23, ZFYVE19, ZMYM2, ZMYM4, ZMYND8,
ZNF22, ZNF316
